Organism: Rattus norvegicus
Source: Alliance of Genome Resources disease annotations
Evidence codes: IEA electronic annotation

Associated genes (8):
- Mast1 (microtubule associated serine/threonine kinase 1): implicated via orthology, IEA based on MAST1 (Hsa)
- Chek2 (checkpoint kinase 2): implicated via orthology, IEA based on CHEK2 (Hsa)
- Polh (DNA polymerase eta): implicated via orthology, IEA based on POLH (Hsa)
- Rtel1 (regulator of telomere elongation helicase 1): implicated via orthology, IEA based on RTEL1 (Hsa)
- Palb2 (partner and localizer of BRCA2): implicated via orthology, IEA based on PALB2 (Hsa)
- Ctcf (CCCTC-binding factor): implicated via orthology, IEA based on CTCF (Hsa)
- Fanci (FA complementation group I): implicated via orthology, IEA based on FANCI (Hsa)
- Atm (ATM serine/threonine kinase): implicated via orthology, IEA based on ATM (Hsa)

Further genes annotated to more specific terms (1):
Fgfr2

Disease: female breast cancer
A breast cancer that develops from breast tissue in females.
Identifier: DOID:0050671
Parent terms: is a breast cancer
Child terms with annotated genes: female breast carcinoma (1)
